Organism: Homo sapiens
Source: miEAA, GO Annotations indirect mature

microRNAs (139):
hsa-miR-3616-5p, hsa-miR-377-5p, hsa-miR-6852-3p, hsa-miR-199a-3p, hsa-miR-6780a-5p, hsa-miR-1224-3p, hsa-miR-6851-5p, hsa-miR-24-3p, hsa-miR-6513-5p, hsa-miR-211-3p, hsa-miR-450a-1-3p, hsa-miR-6817-3p, hsa-miR-6788-5p, hsa-miR-6875-3p, hsa-miR-3689d, hsa-miR-129-5p, hsa-miR-6880-5p, hsa-miR-3122, hsa-miR-302a-5p, hsa-let-7i-5p, hsa-miR-340-5p, hsa-miR-130b-3p, hsa-miR-6867-5p, hsa-miR-335-5p, hsa-miR-942-5p,
hsa-miR-603, hsa-miR-3929, hsa-miR-190a-3p, hsa-miR-19b-3p, hsa-miR-7977, hsa-miR-4711-3p, hsa-miR-7160-5p, hsa-miR-7156-5p, hsa-miR-28-5p, hsa-miR-574-5p, hsa-miR-96-3p, hsa-miR-6086, hsa-miR-483-3p, hsa-miR-6825-5p, hsa-miR-6840-3p, hsa-miR-3121-5p, hsa-miR-3065-5p, hsa-miR-7847-3p, hsa-miR-4753-3p, hsa-miR-6830-3p, hsa-miR-6885-3p, hsa-miR-6134, hsa-miR-128-3p, hsa-miR-30c-2-3p, hsa-miR-3689b-3p,
hsa-miR-6833-3p, hsa-miR-6514-3p, hsa-miR-1260a, hsa-miR-1305, hsa-miR-6516-5p, hsa-miR-1-3p, hsa-miR-887-5p, hsa-miR-6072, hsa-miR-6765-5p, hsa-miR-6771-3p, hsa-miR-4273, hsa-let-7e-5p, hsa-miR-4478, hsa-miR-6891-3p, hsa-miR-4284, hsa-miR-19a-3p, hsa-miR-1260b, hsa-miR-297, hsa-miR-3689c, hsa-miR-576-5p, hsa-miR-3679-3p, hsa-miR-5691, hsa-miR-665, hsa-miR-6739-3p, hsa-miR-6873-3p,
hsa-miR-193a-3p, hsa-miR-18b-5p, hsa-miR-26a-5p, hsa-miR-1178-5p, hsa-miR-299-3p, hsa-miR-29a-3p, hsa-miR-4728-5p, hsa-miR-6884-3p, hsa-miR-4649-3p, hsa-miR-3689a-3p, hsa-miR-30b-3p, hsa-miR-6785-5p, hsa-miR-4768-5p, hsa-miR-1249-5p, hsa-miR-4659a-3p, hsa-miR-1277-5p, hsa-miR-6811-3p, hsa-miR-3913-5p, hsa-miR-4659b-3p, hsa-miR-6515-5p, hsa-miR-10a-3p, hsa-miR-455-3p, hsa-miR-214-5p, hsa-miR-6499-3p, hsa-miR-190b-5p,
hsa-miR-485-5p, hsa-miR-98-5p, hsa-miR-1273h-5p, hsa-miR-34a-5p, hsa-miR-6799-5p, hsa-miR-6797-5p, hsa-miR-7159-5p, hsa-miR-421, hsa-miR-3909, hsa-miR-503-3p, hsa-miR-3197, hsa-miR-539-5p, hsa-miR-6847-3p, hsa-miR-30c-1-3p, hsa-miR-511-5p, hsa-miR-630, hsa-miR-223-5p, hsa-miR-6805-3p, hsa-miR-7106-5p, hsa-miR-26b-5p, hsa-miR-1264, hsa-miR-130b-5p, hsa-miR-7110-3p, hsa-miR-6779-5p, hsa-miR-193b-3p,
hsa-miR-27a-3p, hsa-miR-532-3p, hsa-miR-429, hsa-miR-567, hsa-miR-505-3p, hsa-miR-190a-5p, hsa-miR-133a-3p, hsa-miR-149-3p, hsa-miR-5011-5p, hsa-miR-6884-5p, hsa-miR-4635, hsa-miR-573, hsa-miR-4662a-3p, hsa-miR-6883-5p

microRNA set: negative regulation of neuroinflammatory response (GO:0150079)
